Organism: Rattus norvegicus
Source: Rat Genome Database disease ontology annotations
Evidence codes: ISO sequence orthology; ISS sequence or structural similarity

Genes annotated directly (1):
- Bag5 (BAG cochaperone 5): ISO from OMIM; ISO from ClinVar PMID:25741868; ISS from MouseDO

Disease: dilated cardiomyopathy 2F
A dilated cardiomyopathy that is characterized by refractory ventricular arrhythmias and severe heart failure and that has material basis in homozygous mutation in the BAG5 gene on chromosome 14q32.
Identifier: DOID:0081162
Synonyms: CMD2F
Parent terms: is a autosomal recessive disease; is a dilated cardiomyopathy
